Organism: Sus scrofa
Source: Gene Ontology annotations
Aspect: molecular function
Evidence codes: IBA biological aspect of ancestor; IEA electronic annotation

Genes annotated directly (2):
- IL2RA: contributes to, IBA | enables, IEA
- IL2RB: enables, IBA; IEA

GO term: interleukin-2 receptor activity
Combining with interleukin-2 and transmitting the signal from one side of the membrane to the other to initiate a change in cell activity.
Identifier: GO:0004911
Synonyms: IL-2 receptor activity; IL-2R
Parent terms: is a cytokine receptor activity
